# programmed necrotic cell death

Organism: Drosophila melanogaster
Source: Gene Ontology annotations
Aspect: biological process
Evidence codes: IMP mutant phenotype

A necrotic cell death process that results from the activation of endogenous cellular processes, such as signaling involving death domain receptors or Toll-like receptors.

Genes annotated directly (1):
- Dronc (Death regulator Nedd2-like caspase): involved in, IMP PMID:28945745

Further genes annotated to more specific terms (1):
CG14130

Identifier: GO:0097300
Synonyms: programmed cell death by necrosis
Parent terms: is a programmed cell death
Child terms with annotated genes: regulation of mitochondrial membrane permeability involved in programmed necrotic cell death (1)
